Organism: Rattus norvegicus
Source: Gene Ontology annotations
Aspect: molecular function
Evidence codes: IEA electronic annotation; ISO sequence orthology

Genes annotated directly (2):
- Htr2a (5-hydroxytryptamine receptor 2A): enables, IEA; ISO
- Htr2c (5-hydroxytryptamine receptor 2C): enables, ISO

GO term: 1-(4-iodo-2,5-dimethoxyphenyl)propan-2-amine binding
Binding to the amine 1-(4-iodo-2,5-dimethoxyphenyl)propan-2-amine, a serotonin receptor agonist that can act as a psychedelic drug.
Identifier: GO:0071886
Synonyms: (+/-)2-(4-iodo-2,5-dimethoxy-phenyl)-1-methyl-ethylamine binding; 1-(4-iodo-2,5-dimethoxyphenyl)-2-aminopropane binding; 4-iodo-2,5-dimethoxyphenylisopropylamine binding
Parent terms: is a amine binding
